Organism: Xenopus laevis
Source: Xenbase phenotype annotations

Genes whose perturbation gives this phenotype (4):
- atp6v0c.L (ATPase, H+ transporting, lysosomal 16kDa, V0 subunit c L homeolog): mRNA injection PMID:21761475
- atp6v0c.S (ATPase, H+ transporting, lysosomal 16kDa, V0 subunit c S homeolog): mRNA injection PMID:21761475
- nog4.L (noggin 4 L homeolog): mRNA injection PMID:26973133
- nog4.S (noggin 4 S homeolog): mRNA injection PMID:26973133

Phenotype: increased pigmentation in the optic stalk
Increased or increasing of pigmentation of optic stalk.
Identifier: XPO:0103708
Synonyms: increasing of pigment in the optic stalk; optic stalk hyperpigmentation
